# Liver-nk Cell

Organism: Homo sapiens
Source: Enrichr library Tabula Sapiens
Set type: marker genes of a cell type
Resource: https://tabula-sapiens-portal.ds.czbiohub.org/

Genes (100):
- HSP90AA1 (heat shock protein 90 alpha family class A member 1)
- ARPC2 (actin related protein 2/3 complex subunit 2)
- MT-CO3 (mitochondrially encoded cytochrome c oxidase III)
- HLA-B (major histocompatibility complex, class I, B)
- TUBA1B (tubulin alpha 1b)
- H2AZ1 (H2A.Z variant histone 1)
- RPL11 (ribosomal protein L11)
- EEF1A1 (eukaryotic translation elongation factor 1 alpha 1)
- RPL12 (ribosomal protein L12)
- CD69 (CD69 molecule)
- CCL3 (C-C motif chemokine ligand 3)
- RPS3 (ribosomal protein S3)
- MT-CO1 (mitochondrially encoded cytochrome c oxidase I)
- RPL39 (ribosomal protein L39)
- MT-ND3 (mitochondrially encoded NADH dehydrogenase 3)
- JUND (JunD proto-oncogene, AP-1 transcription factor subunit)
- FCER1G (Fc epsilon receptor Ig)
- HMGB1 (high mobility group box 1)
- MT-ND4L (mitochondrially encoded NADH 4L dehydrogenase)
- RPS29 (ribosomal protein S29)
- MT-ND2 (mitochondrially encoded NADH dehydrogenase 2)
- RPL15 (ribosomal protein L15)
- SRGN (serglycin)
- MT-ND5 (mitochondrially encoded NADH dehydrogenase 5)
- RPL14 (ribosomal protein L14)
- EIF1 (eukaryotic translation initiation factor 1)
- RPS18 (ribosomal protein S18)
- RPS7 (ribosomal protein S7)
- RPL32 (ribosomal protein L32)
- H4C3 (H4 clustered histone 3)
- RPLP2 (ribosomal protein lateral stalk subunit P2)
- RPS27 (ribosomal protein S27)
- RPS15 (ribosomal protein S15)
- GZMA (granzyme A)
- HSP90AB1 (heat shock protein 90 alpha family class B member 1)
- TMSB10 (thymosin beta 10)
- MT-ND1 (mitochondrially encoded NADH dehydrogenase 1)
- TMSB4X (thymosin beta 4 X-linked)
- NFKBIA (NFKB inhibitor alpha)
- H3-3B (H3.3 histone B)
- RPS5 (ribosomal protein S5)
- RPL23A (ribosomal protein L23a)
- RPL30 (ribosomal protein L30)
- B2M (beta-2-microglobulin)
- RPL29 (ribosomal protein L29)
- MT-ND4 (mitochondrially encoded NADH dehydrogenase 4)
- XCL1 (X-C motif chemokine ligand 1)
- PTMA (prothymosin alpha)
- RPL9 (ribosomal protein L9)
- RPS3A (ribosomal protein S3A)
- RPS19 (ribosomal protein S19)
- CALM1 (calmodulin 1)
- RPS4X (ribosomal protein S4 X-linked)
- RPS2 (ribosomal protein S2)
- MT-CYB (mitochondrially encoded cytochrome b)
- FAU (FAU ubiquitin like and ribosomal protein S30 fusion)
- RPS13 (ribosomal protein S13)
- BTG1 (BTG anti-proliferation factor 1)
- ACTG1 (actin gamma 1)
- RPS21 (ribosomal protein S21)
- RPS27A (ribosomal protein S27a)
- RPL41 (ribosomal protein L41)
- PPIA (peptidylprolyl isomerase A)
- RPL34 (ribosomal protein L34)
- RPL19 (ribosomal protein L19)
- NACA (nascent polypeptide associated complex subunit alpha)
- RPS24 (ribosomal protein S24)
- RPLP1 (ribosomal protein lateral stalk subunit P1)
- FTH1 (ferritin heavy chain 1)
- RPL28 (ribosomal protein L28)
- H3-3A (H3.3 histone A)
- MYL12A (myosin light chain 12A)
- NKG7 (natural killer cell granule protein 7)
- RPL18A (ribosomal protein L18a)
- RPS14 (ribosomal protein S14)
- RPS15A (ribosomal protein S15a)
- STMN1 (stathmin 1)
- RPS28 (ribosomal protein S28)
- MT-CO2 (mitochondrially encoded cytochrome c oxidase II)
- RPL18 (ribosomal protein L18)
- HNRNPA2B1 (heterogeneous nuclear ribonucleoprotein A2/B1)
- ATP5F1E (ATP synthase F1 subunit epsilon)
- RPSA (ribosomal protein SA)
- PFN1 (profilin 1)
- RPL6 (ribosomal protein L6)
- MT-ATP6 (mitochondrially encoded ATP synthase 6)
- RPS23 (ribosomal protein S23)
- RPL36 (ribosomal protein L36)
- RPS8 (ribosomal protein S8)
- GAPDH (glyceraldehyde-3-phosphate dehydrogenase)
- RPL5 (ribosomal protein L5)
- RPL21 (ribosomal protein L21)
- NR4A2 (nuclear receptor subfamily 4 group A member 2)
- HMGB2 (high mobility group box 2)
- CCL4 (C-C motif chemokine ligand 4)
- TPT1 (tumor protein, translationally-controlled 1)
- RPS6 (ribosomal protein S6)
- RPL26 (ribosomal protein L26)
- GSTP1 (glutathione S-transferase pi 1)
- RPL37 (ribosomal protein L37)
